# interleukin-23 receptor binding (GO:0045519)

Organism: Homo sapiens
Source: miEAA, GO Annotations indirect mature

microRNAs (8):
- hsa-miR-6511a-3p
- hsa-miR-103b
- hsa-miR-10a-5p
- hsa-miR-4705
- hsa-miR-16-5p
- hsa-miR-3614-3p
- hsa-miR-4284
- hsa-miR-6511b-3p
